Organism: Canis lupus familiaris
Source: Gene Ontology annotations
Aspect: biological process
Evidence codes: IEA electronic annotation

Genes annotated directly (1):
- PLPP6 (phospholipid phosphatase 6): involved in, IEA

GO term: positive regulation of neutrophil activation
Any process that activates or increases the frequency, rate or extent of neutrophil activation.
Identifier: GO:1902565
Synonyms: up regulation of neutrophil activation; up-regulation of neutrophil activation; upregulation of neutrophil activation
Parent terms: is a positive regulation of leukocyte activation; is a regulation of neutrophil activation
Regulates: positively regulates neutrophil activation
